CHEMBL401565
Homo sapiens, DSigDB

Evidence: ChEMBL activity

Targets (2):
- NFKBIA (NFKB inhibitor alpha)
- IKBKB (inhibitor of nuclear factor kappa B kinase subunit beta)
